Organism: Rattus norvegicus
Source: miEAA, GO Annotations indirect mature

microRNAs (1):
- rno-miR-133a-5p

microRNA set: tangential migration from the subventricular zone to the olfactory bulb (GO:0022028)
